Organism: Macaca mulatta
Source: Gene Ontology annotations
Aspect: biological process
Evidence codes: IBA biological aspect of ancestor; IEA electronic annotation

Genes annotated directly (2):
- GARS1 (glycyl-tRNA synthetase 1): involved in, IEA
- KARS1 (lysyl-tRNA synthetase 1): involved in, IBA; IEA

GO term: diadenosine tetraphosphate biosynthetic process
The chemical reactions and pathways resulting in the formation of diadenosine tetraphosphate, a derivative of the nucleoside adenosine with four phosphate groups attached.
Identifier: GO:0015966
Synonyms: diadenosine tetraphosphate anabolism; diadenosine tetraphosphate biosynthesis; diadenosine tetraphosphate formation; diadenosine tetraphosphate synthesis
Parent terms: is a diadenosine polyphosphate biosynthetic process
